Disease: aromatic L-amino acid decarboxylase deficiency
Species: Mus musculus
Database: Rat Genome Database disease ontology annotations
Description: An inherited metabolic disorder that is characterized by reduced production of serotonin and dopamine resulting in hypotonia, hypokinesia, ptosis oculogyric crises, and signs of autonomic dysfunction, and has material basis in autosomal recessive inheritance of homozygous or compound heterozygous mutation in the dopa decarboxylase gene (DDC) on chromosome 7p12.
Identifier: DOID:0090123
Synonyms: AADCD; AADC deficiency; aromatic amino acid decarboxylase deficiency; DDC deficiency; deficiency of aromatic-L-amino-acid decarboxylase; DOPA decarboxylase deficiency
Parent terms: is a amino acid metabolic disorder
Evidence codes: IAGP association of genotype and phenotype; ISO sequence orthology

Genes annotated directly (1):
- Ddc (dopa decarboxylase): IAGP from MouseDO; ISO from CTD; ISO from OMIM; 1 more
